Kinase: MAPK3 (mitogen-activated protein kinase 3)
Species: Homo sapiens
Database: KEA3, ARCHS4.coexp library
Content: genes co-expressed with the kinase across public RNA-seq samples

Co-expressed genes (300):
GRINA, ESRRA, ATP1A3, GNAI2, HCN2, SLC12A9, IQSEC2, PXN, DAB2IP, PIP5K1C, ATN1, PBX2, BTBD2, PPP3R1, PPP1R12C, ADGRL1, ARRB2, GNA11, DNM1, DLG4, CA11, PNPLA6, INO80E, MGAT4B, PRKCZ,
WDTC1, VAMP2, TBKBP1, CPLX2, CLIP3, CLPTM1, SLC9A1, EFHD2, LRP3, ACAP3, CRTC1, MAPK8IP3, TOLLIP, KIAA2013, LRCH4, UPF1, PHF1, VASP, TP53INP2, SECTM1, TLE5, PACSIN1, KCTD17, ZNF467, HPCA,
GIPC1, WBP2, CAMK2A, MISP, REXO1, NACC2, GLT1D1, TAOK2, EPN1, KCNJ9, SCAMP5, BTNL3, TNFRSF1A, USF2, DDN, GPA33, SLC27A4, PHGR1, TPRN, IGSF8, STK11, CSNK1G2, LRP10, TMEM259, PRKAR1B,
XPO6, MBOAT7, SH3GLB2, PACS1, ACE, IMPDH1, ZNF358, LGI3, MAP7D1, CANT1, AP1S1, TNK2, ABR, TESK1, STX1B, PLPPR2, SBNO2, MARK2, RAB5B, ZBTB7B, KNDC1, ADD1, GRIN1, ABCA2, GNB2,
PFKL, SIRPA, KLC2, PPP1R9B, PPFIA3, SBF1, EPS8L3, ASPNAT, CEND1, CNTNAP1, MAP3K11, RARA, FBXL16, ITPK1, TRIM8, DNM2, INF2, ZNF316, PPP2R5B, SYN1, SPI1, ZER1, ZDHHC18, CAMTA2, CPLX1,
CDHR5, LYNX1, ATP13A2, APH1A, PPP2R2C, NADK, RNF167, ATXN7L3, ATP6V0C, ZMIZ2, ULK1, CAPNS1, TPPP, CENPB, PRR15L, LMF2, GIT1, NUCB1, LGALS4, UBXN6, CD81, CHMP4B, PLCB3, GSK3A, EEF1A2,
CTDNEP1, PNPLA2, ERF, RUNDC3A, CDIPT, MAPK11, AP2A1, CBX7, NELFB, GRK2, MXD4, MGRN1, CDC42BPB, LMTK1, MYH14, SEPTIN5, PI4KA, KLF16, CXCR1, KIFC2, SH3BP5L, DVL1, PRKACA, CTIF, CDC42EP5,
MLLT1, TPRG1L, MAPK8IP1, RAB11B, CAMKK2, DNAJC5, DGCR2, DGAT1, PHF2, PLEKHM2, TMEM63B, PKD1, ARAP1, MAP2K2, RAB35, MED25, AKT1, CEACAM3, TEF, RXRA, SDF4, RAB1B, FAM157A, ZC3H7B, CLSTN1,
RNF187, HDAC5, PNMA8B, SORBS3, IQSEC1, PGAP6, ABHD17A, KIAA0513, PKN1, TMEM184B, MAP3K10, SOWAHA, TSC22D4, PHOSPHO1, PRKCSH, DNAJB2, MAPK8IP2, BRSK1, NGEF, ARF3, SNPH, TOM1L2, SLC25A23, KCNJ4, NCS1,
PHC2, NRGN, OGFR, SGSM2, DGKZ, FAIM2, CES2, GNB1, PANX2, YPEL3, ITM2C, BAG6, CARM1, PHYHIP, EVI5L, TFE3, RAPGEFL1, BCL2L2, ZYX, DMTN, SLC17A7, FBXL19, GABBR1, NSMF, RERE,
LENG8, MAPRE3, KIF5A, PSD, LMTK3, CDK18, RAB5C, ZBTB47, NDRG2, ANAPC2, MTSS2, TMEM54, PACS2, ABTB1, STMN3, NBL1, STRN4, ANXA11, ZNF865, PPDPF, TBC1D10B, AGAP3, CTDSP1, MINK1, MVP,
FBRS, HDAC11, NYAP1, PALM, BTNL8, LASP1, SLC25A22, SNCB, STAT6, SCAF1, NFAM1, CEP170B, PTPA, ZBTB4, NCDN, CLSTN3, FAM219A, DGKQ, CALM3, PITPNM1, GDI1, THRA, DUSP8, RAB3A, DYNLL2
